microRNA set: GO0050821 protein stabilization
Species: Mus musculus
Database: miEAA, miRWalk GO mature

microRNAs (44):
- mmu-miR-301b-3p
- mmu-miR-20a-5p
- mmu-miR-466h-5p
- mmu-miR-26a-5p
- mmu-miR-9-5p
- mmu-miR-181a-5p
- mmu-miR-103-3p
- mmu-miR-136-5p
- mmu-miR-7b-5p
- mmu-miR-122-5p
- mmu-miR-486a-5p
- mmu-miR-25-3p
- mmu-miR-124-3p
- mmu-miR-140-5p
- mmu-miR-125b-5p
- mmu-miR-18a-5p
- mmu-miR-34b-5p
- mmu-miR-362-5p
- mmu-miR-19b-3p
- mmu-miR-27b-3p
- mmu-miR-326-3p
- mmu-miR-324-5p
- mmu-miR-205-5p
- mmu-miR-30e-5p
- mmu-miR-216a-5p
- mmu-miR-324-3p
- mmu-miR-541-5p
- mmu-miR-15a-5p
- mmu-miR-297a-5p
- mmu-miR-223-3p
- mmu-miR-758-3p
- mmu-miR-23b-3p
- mmu-miR-1a-3p
- mmu-miR-340-5p
- mmu-miR-217-5p
- mmu-let-7b-5p
- mmu-miR-425-5p
- mmu-miR-21a-5p
- mmu-miR-17-5p
- mmu-miR-134-5p
- mmu-miR-214-3p
- mmu-miR-24-3p
- mmu-miR-149-5p
- mmu-miR-31-5p
